deafness-dystonia-optic neuronopathy syndrome
Mus musculus, Rat Genome Database disease ontology annotations

A mitochondrial metabolism disease that is characterized by hearing loss that begins early in life, problems with movement, impaired vision, and behavior problems, and has material basis in mutations in the TIMM8A gene resulting in abnormal protein transport within the mitochondria.

Identifier: DOID:0050757
Synonyms: DDP; DDS; deafness (DFN-1) dystonia, mental deficiency and blindness; deafness-dystonia-optic atrophy syndrome; deafness dystonia syndrome; Jensen syndrome
Parent terms: is a cortical deafness; is a intellectual disability; is a dementia; is a syndrome; is a dystonia; is a optic atrophy; is a mitochondrial metabolism disease; is a Deaf-Blind Disorders
Evidence codes: IAGP association of genotype and phenotype; ISO sequence orthology

Genes annotated directly (2):
- 2700049A03Rik (RIKEN cDNA 2700049A03 gene): ISO from ClinVar PMID:25741868
- Timm8a1 (translocase of inner mitochondrial membrane 8A1): IAGP from MouseDO; ISO from OMIM; ISO from ClinVar PMID:10878669; 4 more
